LC-2-AD
Homo sapiens, Harmonizome dataset COSMIC Cell Line Gene Mutation Profiles

A immortal human cell line cell that has the characteristics: Adenocarcinoma, moderately diffirentiated. Cell growth is slow. (Cell Line Ontology, CLO_0050073)

Set type: cell line
Association: gene-cell line associations by mutation of gene in cell line
Measurement: gene mutation by data aggregation

Genes (611):
ABCA2, ABCA7, ABCA8, ABCA9, ABCG5, ABI3BP, ACBD6, ACE, ACLY, ACP5, ACSS3, ADAM11, ADAMTS16, ADAMTSL2, ADCY1, ADGRB1, ADGRF5, ADGRG4, AK9, AKAP11, AKNAD1, ALPG, ALPP, ANGPTL2, ANK3,
ANKRD31, ANO7, AOC2, AP1G2, AP2A1, AP4M1, APC, APOA5, APOBEC3F, APOH, ARHGAP20, ARHGAP30, ARHGAP44, ARHGAP5, ARHGEF18, ARHGEF40, ARL14, ASIC5, ASPM, ATAD3B, ATN1, ATP10D, ATP13A1, ATP2A3, ATP6V0D1,
ATP6V1G2, BABAM2, BCL11A, BCORL1, BEST1, BLTP3B, BRD8, BRSK2, BSND, BTBD8, C2CD2L, C7, C8G, CA12, CAB39L, CADPS, CAPN8, CBX7, CCDC157, CCDC175, CCDC27, CCDC68, CCDC80, CD200, CDAN1,
CDC23, CDC25B, CDC42BPG, CDO1, CDS2, CEP290, CEP350, CEP70, CEP95, CES2, CFHR5, CHFR, CHIA, CHID1, CHN2, CLDN11, CLEC18B, CLIC2, CLOCK, CLPTM1, CNTN6, COL22A1, COL28A1, COL4A4, COL4A6,
COL5A1, COPA, COQ2, COQ8B, COX15, COX7A2L, CPAP, CPEB2, CRB1, CROCC, CUL3, CUL5, D2HGDH, DBH, DCAF16, DCLRE1A, DDX31, DDX41, DDX52, DHH, DIPK1B, DISP1, DNAH1, DNAH2, DNAH8,
DOLK, DPP7, DRC10, DVL1, EIF2AK4, EIF3M, EIF4G2, ELAPOR1, ELOVL7, EMB, EML4, ENTPD2, EP300, EPHA10, EREG, EVC, EVPL, EXD3, FAM120B, FAM163B, FAM182B, FAM184B, FAM47A, FAN1, FAT2,
FBXW10B, FCGBP, FCHSD2, FCRL6, FETUB, FEZF1, FGF11, FHDC1, FIZ1, FLAD1, FLOT1, FLT1, FMO3, FNDC7, FOXO3, FOXR1, FRG2C, G6PC2, GABBR2, GABRD, GABRG2, GABRG3, GAGE10, GALE, GAR1,
GAS6, GH2, GIPR, GLI3, GLS2, GMNC, GNAI1, GNAT1, GNPAT, GOSR1, GPAM, GPR135, GPR142, GPR157, GPR4, GPRASP3, GRIA4, GTF2E1, GTF2IRD1, GTPBP3, H2BC18, H2BC9, HEATR4, HELZ, HEMGN,
HK3, HLA-C, HLA-DQB1, HMGCR, HPN, HSPA6, HTATSF1, HTR3B, HTRA4, HYDIN, IARS2, IFIT3, IFT57, IGFN1, IL15RA, IL20RA, IL37, ILDR1, INTU, IQGAP1, IRF2, IRGC, ITGB8, ITIH1, ITPKB,
JCAD, JRKL, KAT6B, KATNIP, KCND1, KCNH5, KCNIP2, KCNV1, KCTD10, KDM2B, KDM4A, KIAA0408, KIAA1671, KIAA1755, KIF24, KIF26A, KIF3B, KIF4B, KIFC1, KLF15, KLHL24, KLHL25, KLHL30, KLK3, KRT36,
KRT6A, KRTAP10-7, KRTAP9-4, KRTAP9-8, L2HGDH, L3MBTL4, LIFR, LMF1, LMOD2, LOXHD1, LRFN2, LRP3, LRRC8B, LRWD1, LTBP1, LTBP4, LYRM4, LYVE1, MADD, MAGEC1, MAMLD1, MAP3K19, MAPK14, MAST2, MATN1,
MATN2, MCC, MCF2, MCHR2, MCMBP, MCTP2, MEGF8, MEX3D, MGAM, MGLL, MICAL2, MIPOL1, MLYCD, MOCS1, MPPED2, MS4A4E, MTCH1, MTO1, MUC16, MUC4, MUC5AC, MUC5B, MYCBP2, MYH9, MYLK,
MYO10, NBPF20, NBPF9, NCDN, NCKAP5, NCOA3, NCOA6, NCSTN, NDUFB1, NDUFB5, NELL1, NEO1, NEURL1, NFASC, NID2, NKD2, NLGN1, NLRP2, NLRP5, NLRP8, NNT, NOS3, NOTCH1, NPDC1, NPEPL1,
NPHS1, NPSR1, NTN4, NUDT17, NUMA1, NUP155, NUP62, NXPE2, ODAD2, OR1J1, OR1L6, OR2T27, OR2T33, OR2W1, OR4C11, OR5D18, OR8A1, OR8D1, OTOA, OTOP3, PABPC4, PADI3, PARP12, PCDH18, PCDH8,
PCDHB6, PCDHGB7, PDCD6IP, PDGFRB, PDLIM5, PDP1, PDZD2, PEG10, PFKP, PGAM2, PHIP, PI4KA, PIK3R4, PINX1, PKD1L1, PKD2L1, PKHD1L1, PKP2, PLA2G4D, PLA2G4E, PLA2G4F, PLAGL2, PLAU, PLCD1, PLD2,
PLEKHM3, PLK3, PLXNA3, PLXNA4, POLR1A, POLR1B, POTEH, POU3F4, PPP2R3A, PPRC1, PRAM1, PRAME, PRB2, PRB4, PRDM4, PRKACB, PRKDC, PRODH, PRPF6, PRR23C, PRR5L, PRRC2A, PRSS54, PSG6, PSMB11,
PTBP1, PTF1A, PTK6, PTP4A2, PTPN5, PTPRJ, PTPRU, PTX4, PUS7, QTRT1, RAB27B, RAB40B, RABEP1, RANBP3, RAPSN, RAVER2, RBM14, REEP6, RELN, RGP1, RGR, RGS14, RHOT2, RMDN2, RNF167,
RNF208, RNF31, ROBO3, ROCK1, RP1, RPAP2, RPRD1A, RPS5, RRP1B, RSPH6A, RSPO2, RTL3, RTL4, RTN1, RYR3, S1PR4, SCN7A, SCYL2, SDAD1, SDC2, SEC16A, SEC23B, SEL1L2, SEMA6D, SEPTIN9,
SF3B3, SFT2D2, SH2D4B, SH3RF1, SHCBP1L, SKAP2, SLC10A7, SLC12A1, SLC12A3, SLC12A4, SLC12A9, SLC16A4, SLC26A4, SLC27A3, SLC27A6, SLC2A7, SLC35E1, SLC35G5, SLC37A3, SLC43A1, SLC4A1, SLC4A8, SLC5A10, SLC5A3, SLC6A9,
SLC9A9, SLC9B1, SLF1, SMC1B, SMPD2, SMR3A, SMTN, SNX13, SNX15, SORBS3, SORCS2, SP4, SPAG17, SPATA31D1, SPATA31D4, SPATA6, SPOCK1, SPRED2, SPTBN1, SPTBN4, SPTBN5, SREK1, STAG1, STAT5A, STS,
STXBP2, SYF2, SYNE2, SYT13, SYT17, TAB1, TACC2, TADA2B, TAF1, TBC1D14, TBK1, TCF7, TCHH, TCHP, TCP11L2, TDP2, TEN1, TENM1, TENT5D, TET2, TGM3, THNSL2, THUMPD3, TIGIT, TLN2,
TMEM131L, TMEM132B, TMEM171, TMEM43, TMEM91, TMPRSS13, TNMD, TNXB, TOP3A, TP53, TP53I11, TP53I13, TPP2, TPX2, TRAM1L1, TREM1, TRIM16, TRIM48, TRIM49B, TRIM51, TRIM62, TRIP10, TRMT6, TRO, TRPM7,
TSC2, TSSK1B, TUBB4B, U2AF1, UBE2E3, UBE4B, UBN2, UBQLN3, UBR5, UGT2B28, UNC79, USH2A, USP47, VIL1, VPS13B, VPS26C, VSIG4, VSTM5, WDR33, WDR74, WWC3, XIAP, XRN1, XYLT2, YARS2,
ZBTB21, ZBTB33, ZBTB38, ZBTB39, ZBTB7B, ZC3H14, ZC3H4, ZDHHC11B, ZFAND2A, ZFP64, ZFPM1, ZFYVE28, ZMYM1, ZNF100, ZNF214, ZNF263, ZNF277, ZNF280C, ZNF284, ZNF319, ZNF417, ZNF428, ZNF462, ZNF486, ZNF534,
ZNF627, ZNF646, ZNF69, ZNF732, ZNF74, ZNF75D, ZNF791, ZNF83, ZNF879, ZNRF4, ZP4
